# ZNF35 (zinc finger protein 35)

Organism: Homo sapiens
Source: ChEA3 tissue library, upper GI
Content: genes co-expressed with the factor in samples of this tissue

Co-expressed genes (300):
AC009237.11, PPIAP23, BCLAF1P2, SNRPCP11, CTD-2108O9.4, KB-1907C4.2, SNRPCP10, AF186192.5, TUBB3P1, H2AZP4, RP1-140J1.4, RPL5P35, ZNF735, RP1-308E4.1, GAGE12E, CTD-2248H3.1, RPS12P24, SETP6, THPO, RPL23AP38, RPL23AP75, RP11-267J23.4, GRP, MTND2P29, RP11-309L24.6,
PTMAP3, TMSB10P1, RP11-651P23.2, RPL12P20, LINGO3, IL12RB2, DRD2, RP11-157K17.5, OTUD4P1, FTH1P12, POM121L9P, LYSMD1, PRSS48, TCEA1P4, CTD-2179L22.1, NKAIN2, HEY2, PARP1P1, LINC00265-2P, RPL5P26, RP11-2H8.4, PPIAP15, STAC, RP11-254A17.1, RPS2P4,
GRIA4, TAFA5, ARMC12, DNM1P34, CTD-2213F21.1, ST13P21, RPS3AP42, RLBP1, CTD-2207O23.10, MYCN, CPNE8, RPS12P21, GDF1, GOLGA6L1, PPIAP28, TMEM132C, OR7E104P, PPP1R2P4, NKX2-3, PLPPR5, PNOC, RP11-638L3.4, JAKMIP3, RP11-56B16.2, GLCE,
RP11-481H12.1, AC019050.1, G6PC1, STAG3L1, MTND4P16, RP4-803A2.1, APC, RTP4, RP11-228M15.1, EIF4A1P2, SPATA24, SLC7A14, RANBP6, OPRL1, RP11-555K12.1, AC013404.1, C9, RP11-152F13.13, ANKRD24, RP13-383K5.4, LAGE3P1, RPL21P24, GLUD1P3, MTND2P26, TRIB2,
CDH19, FAM241B, ABCA11P, PRRX2, SERTAD4, MFSD8, RP5-1106E3.1, PTPDC1, TRPC4, ADGRF3, ASPSCR1, RPL7AP8, TIPE3, MCHR2, KCNQ2, TGFBRAP1, BEX5, NCOA2, AC013429.4, HLTF, ZNF436, IGHVII-44-3, DDX18P1, ARHGEF1, RP3-425C14.6,
EGFLAM, PDIA2, SETP17, AP000857.2, ARID1A, EFNA3, RPL21P33, RPS2P1, RP11-160H12.3, MPG, SWT1, NIFKP1, RPL26P31, RP3-477M7.5, RP3-432I18.1, RPL5P14, SPATA2L, SHKBP1, LRRC45, OR7E129P, RIMBP3B, NALF2, RP11-432M8.18, MGAT4D, MPZ,
RPL6P21, RP11-7F18.1, CAMKV, RBL1, LRRTM4, PABPN1, FANCG, PTPN5, SLC9A5, SASS6, CPNE4, SMAD6, DESI2, C8orf82, RP11-621K7.1, PRADC1, CBLN3, RP11-257K9.8, PIANP, RPL7P11, LRFN2, PLS1, RIMS4, RPS4XP17, RP11-313M3.1,
STK11IP, FAM234B, RP11-812I20.2, KDM1B, RPL23AP32, CHRNA3, RP11-178C3.6, RIMBP3, EXOC8, LA16C-3G11.7, ADGRG6, HNRNPCP6, YY1, CAND2, OR7E55P, RPL30P15, MAPK3, SOX18, ZGPAT, AC027612.3, CTD-2503O16.1, CLVS2, RPL21P107, MSL3B, ZNF418,
ZNF763, VSIG8, RNF169, ZNF823, CHST8, TERF1P4, MRGPRF, SEC14L2, SNPH, OR7E121P, ULBP1, CCDC28B, M1AP, LAMC3, CLTCL1, RP11-365O16.5, GTF2A1, PPIAL4D, NBEA, THAP10, IL6STP1, EPHA10, NEURL3, FDX1P1, STXBP1,
EHMT1, GOLGA8T, CACNA1B, AC092638.2, RP11-389C8.1, TFB1M, TP53AIP1, RPL23AP55, MEGF10, RPL21P10, RPL12P11, DYNLT3, TATDN2P2, TTLL4, AC006014.8, OR5T3, POLR2J2, PPP1R18, HSPE1P2, MKLN1, SLC13A1, GPR83, RP11-791G16.2, CCDC86, ZNF417,
SKINT1L, DTD1, RPL21P136, ALG1L13P, ATAT1, MGAT3, RP11-560B16.5, RAB20, ADM5, OR2AL1P, CCDC97, SSPOP, CLEC18B, DDX11L9, TMEM181, HPCAL4, PLEKHA8P1, COLQ, CCBE1, TMPRSS6, GTF2IP7, C8orf44, APBB2, CRAMP1, DDX23,
CUL4A, RPS4XP21, LRRC37A7P, HSD17B3, RP11-259G18.1, NUDT19P5, IGHV3OR16-13, TENT4B, RP11-341D18.5, ST18, ABC13-47488600E17.1, LONRF2P2, ZNF209P, RP11-198M15.1, AC027612.4, OLFML2A, H2AC7, GTF2IP3, CTB-187L3.1, CEACAM3, LRRN3, KCNJ11, MND1, CTC-429P9.4, RP11-109P14.8
